microRNA set: Zfp644
Species: Mus musculus
Database: miEAA, miRTarBase mature

microRNAs (7):
mmu-let-7b-5p, mmu-miR-451a, mmu-miR-758-3p, mmu-miR-344d-3p, mmu-miR-7b-5p, mmu-miR-410-3p, mmu-miR-344e-3p
